# RXF393

Organism: Homo sapiens
Source: Enrichr library NCI-60 Cancer Cell Lines
Set type: genes highly expressed in a cancer cell line relative to other lines
Resource: http://biogps.org/downloads/

Genes (135):
PLIN2, MX1, HSPB2, CAPZB, PDK1, HOXA4, EHBP1L1, RELA, EFHD2, PARD3, KLF6, OPTN, COLGALT1, EIF2B2, CDV3, KLF7, RAD54B, SLC2A1, EPS15L1, SLC35C1, STAM2, MRAS, FN1, ROR1, ABTB2,
PAPSS2, AK3L1, CAP1, FSCN1, PLSCR1, LIMS1, KCNK3, MAPK8IP2, GREM1, CHST15, SH3GLB1, ARHGEF15, TAP2, STAT1, BST2, PML, RIPK2, HAVCR1, MUS81, MAP3K11, DERL1, NBN, JAK1, RUNX1T1, NMI,
CASP8, P4HA2, GLB1L, ZMIZ2, DPP4, CDK2AP2, EGR2, C1QL1, PGAM1, PIP5K1C, COXFA4L2, BANF1, DPF2, APBB1IP, PKP1, SAR1A, MYO1B, DNM2, AKAP8, IL6, SLC35E1, PAX8, TYMP, FBXL18, ICAM1,
RIN3, SMAD7, FIBP, IFIH1, TNFSF10, DUSP10, PGBD5, ZFPL1, VDR, RARRES2, MTSS1, NDST1, PARP12, ASAP1, ITGB3, SLC17A9, LRP12, AKR1B1, IL15RA, ABHD5, TRIM38, FOSL2, INHBA, GGT1, SNX3,
OAS1, ATP2B4, PPP2R3A, ZNF706, IFI27, PPP1R1A, LRRC61, PDGFB, YWHAZ, SLCO2A1, H6PD, PSMD14, CFL1, DLST, SPATS2L, ITPK1, KHDRBS3, ELF4, DOP1B, OAS3, SSR3, OAS2, KAZN, MT1M, MALT1,
GPR107, PTGES, RNASET2, TNFRSF9, MMP13, ZNF702P, RAB3D, CCDC93, PAQR5, SAMHD1
